# 3a,4b,7a,12a-Tetrahydroxy-5b-cholanoic acid

Organism: Homo sapiens
Source: Harmonizome dataset HMDB Metabolites of Enzymes
Set type: metabolite
Association: protein-metabolite associations by manual literature curation
Measurement: association by literature curation

Genes (9):
- SLCO1B1 (solute carrier organic anion transporter family member 1B1)
- SLCO1A2 (solute carrier organic anion transporter family member 1A2)
- SLC10A2 (solute carrier family 10 member 2)
- SLCO4A1 (solute carrier organic anion transporter family member 4A1)
- SLC10A1 (solute carrier family 10 member 1)
- SLCO1B3 (solute carrier organic anion transporter family member 1B3)
- ABCB11 (ATP binding cassette subfamily B member 11)
- FABP6 (fatty acid binding protein 6)
- ABCC3 (ATP binding cassette subfamily C member 3)

Link: http://www.hmdb.ca/metabolites/HMDB00437
